Organism: Rattus norvegicus
Source: miEAA, GO Annotations indirect mature

microRNAs (4):
- rno-miR-150-5p
- rno-miR-203a-3p
- rno-miR-29a-3p
- rno-miR-29b-3p

microRNA set: cellular stress response to acid chemical (GO:0097533)
